GO term: ubiquitin-specific protease binding
Species: Gallus gallus
Database: Gene Ontology annotations
Description: Binding to a ubiquitin-specific protease.
Identifier: GO:1990381
Synonyms: deubiquitinase binding; deubiquitinating enzyme binding
Parent terms: is a protease binding
Aspect: molecular function
Evidence codes: IEA electronic annotation

Genes annotated directly: enables, IEA (11):
PARK7, CHMP3, LOC107050103, NHERF4, PARK2, RAD23A, LCOR, AMFR, PTEN, CLTC, SART3
